4-5 toe syndactyly
Homo sapiens, Human Phenotype Ontology gene annotations

Syndactyly with fusion of toes four and five.

Identifier: HP:0004692
Synonyms: Symmetric syndactyly, toes 4 and 5; Syndactyly of toes 4 and 5; Webbed 4th-5th toes
Parent terms: is a Toe syndactyly
Child terms with annotated genes: 4-5 toe cutaneous syndactyly (2)

Genes with this phenotype in their diseases (14):
- CCNQ (cyclin Q): syndactyly-telecanthus-anogenital and renal malformations syndrome (OMIM:300707, 1/1)
- HOXD13 (homeobox D13): synpolydactyly type 1 (OMIM:186000, 8/18); syndactyly type 5 (OMIM:186300, 2/13)
- LRRC8C (leucine rich repeat containing 8 VRAC subunit C): telangiectasia, impaired intellectual development, microcephaly, metaphyseal dysplasia, eye abnormalities, and short stature (OMIM:621056, 1/2)
- MAP3K20 (mitogen-activated protein kinase kinase kinase 20): split-foot malformation-mesoaxial polydactyly syndrome (OMIM:616890, 1/5); Split-foot malformation-mesoaxial polydactyly syndrome (ORPHA:488232, frequent)
- MYCN (MYCN proto-oncogene, bHLH transcription factor): Feingold syndrome type 1 (ORPHA:391641, frequent); Feingold syndrome type 1 (OMIM:164280, 58/77)
- NECTIN4 (nectin cell adhesion molecule 4): ectodermal dysplasia-syndactyly syndrome 1 (OMIM:613573, 2/6)
- NSDHL (NAD(P) dependent 3-beta-hydroxysteroid dehydrogenase NSDHL): CHILD syndrome (OMIM:308050, 1/1)
- NSUN2 (NOP2/Sun RNA methyltransferase 2): intellectual developmental disorder, autosomal recessive 5 (OMIM:611091, 1/3)
- RBBP8 (RB binding protein 8, endonuclease): Jawad syndrome (OMIM:251255)
- SALL1 (spalt like transcription factor 1): Townes-Brocks syndrome 1 (OMIM:107480, 1/8)
- SF3B4 (splicing factor 3b subunit 4): Nager acrofacial dysostosis (OMIM:154400, 1/1)
- TBX15 (T-box transcription factor 15): pelviscapular dysplasia (OMIM:260660)
- TELO2 (telomere maintenance 2): TELO2-related intellectual disability-neurodevelopmental disorder (ORPHA:488642, frequent)
- TMEM231 (transmembrane protein 231): Joubert syndrome 20 (OMIM:614970, 2/3)

Further genes annotated to more specific terms (2):
- TOP2B (DNA topoisomerase II beta)
- PSMD12 (proteasome 26S subunit, non-ATPase 12)
